Organism: Homo sapiens
Source: Rat Genome Database disease ontology annotations
Evidence codes: ISS sequence or structural similarity

Genes annotated directly (1):
- PFKFB3 (6-phosphofructo-2-kinase/fructose-2,6-biphosphatase 3): ISS from MouseDO

Further genes annotated to more specific terms (131):
NOS1, DNM1L, CASP8, SIRT1, MMP12, IL22, CD274, LCN2, CAMP, SREBF1, TNFRSF4, TNFSF11, TNFRSF8, NRG1, STAT6, ADAM17, HLA-DQA1, MIF, CXCL10, DMD, TNFSF8, AGER, CD55, PTGS2, DSP,
TXN, IL21, CTLA4, TNFSF4, SRF, MYH6, ATG3, PLAU, CXCR3, ICAM1, ATG7, SLC22A5, PRKAA2, HLA-DQB1, MIR146B, TNXB, LMNA, KCNA5, ADIPOQ, HMGB1, GRK2, CD80, S100A9, ZC3H12A, CAV1,
IL13, PRF1, SLC22A3, MMP9, S100A8, IDO1, CD86, ITGB2, BECN1, CASP9, ADRB2, CRP, IFNB1, RAF1, BAG3, SELE, SPP1, EGFR, PPARG, SLC22A4, CD27, FOXP3, ICOS, MIR21, RPS6,
PIK3CG, HSPA5, CD70, CCL7, CASP3, DOT1L, SLC25A4, GSN, CALCA, SMAD3, IFNG, CIITA, COL1A1, RORC, REG3A, PDCD1, ADAR, CD28, RIPK1, TNFRSF9, CYP11B2, COL5A2, CX3CL1, IL17A, FGL2,
VCAM1, CAV2, IRAK1, PPIA, AGT, F3, MMP2, TNFSF9, PTGER4, CD1D, CD40LG, CYP11B1, CD40, GJA1, IRF5, TNF, ACE, CMA1, HAMP, CCN1, IL10, TNFRSF11B, CD8A, IL6, RXRA,
CAST, TNNI3, TNFRSF11A, IL1RN, IL33, CCL2

Disease: extrinsic cardiomyopathy
A cardiomyopathy that is characterized by the pathology occurring outside of the myocardium.
Identifier: DOID:3978
Parent terms: is a cardiomyopathy
Child terms with annotated genes: alcoholic cardiomyopathy (11); myocarditis (121); ischemic cardiomyopathy (1)
